Set: KLF5 human tf ARCHS4 coexpression
Species: Homo sapiens
Database: Enrichr library ARCHS4 TFs Coexp
Set type: genes whose expression correlates most with the named gene across public RNA-seq samples
Resource: http://amp.pharm.mssm.edu/archs4

Genes (299):
ENDOU, EHF, CDS1, ARHGEF35, RAB25, HNF4A, SLC9A3, POF1B, CLDN7, LLGL2, S100A14, PRSS22, SERINC2, LRRC31, ATP2C2, BTNL8, ACSL5, PLEKHG6, COL17A1, WFDC5, NXPE1, SLC10A2, GCNT3, CDKN2B, CERS3,
SPINT1, AQP3, DSP, ENTPD8, CDC42EP5, TP63, TACSTD2, SSH3, GPX2, ENPEP, MISP, ALS2CL, CLINT1, CDC50B, ZG16, CDH17, ATP1A1, GNA11, FOXQ1, TMEM253, CLRN3, AGR2, MPZL2, OVOL1, ANPEP,
CDHR2, DEFA6, MYO5B, CTNND1, PRR15L, PRR15, SDR16C5, CAPN9, ADGRG7, HSD11B2, PIGR, DHRS9, IRF6, AMN, CGN, B3GNT3, CAPN5, MTMR11, VILL, MUC20, ST6GALNAC1, MYH14, ITLN1, PLS1, HEPH,
CCDC68, ACE2, C1orf116, LGALS4, KRT19, ATP8B1, GPR87, ITPR3, UGT2B17, CES2, LSR, GJB3, CALML4, KPRP, PTPRH, ELF3, ZNF750, SDCBP2, SFN, MAOA, PRSS8, IHH, ELMO3, XPNPEP2, S100P,
MUC4, ZBTB7C, CBLC, USH1C, PKP1, MEP1B, NECTIN4, CLCA4, CCL25, TMEM184A, PLEKHS1, BAIAP2L2, RAPGEFL1, TFF3, DSG2, ESRP1, DUOXA1, GGT6, MTTP, SLC51B, HHLA2, TRIM15, TMEM125, EPS8L1, ARHGEF34P,
GJB2, NBL1, ARL14, CRYBG2, ACTN4, DSG3, CLDN23, STK24, TRIM31, ERBB3, CLCA1, NET1, REG4, TMBIM1, MEP1A, SCNN1A, INAVA, ANO9, GIPC2, MST1R, RIPK4, C17orf78, SACK1E, SHROOM3, PRAP1,
B4GALNT3, KRT77, TINAGL1, APOBEC1, EVPL, TM9SF3, PPL, TMEM54, DPEP1, CLCA2, RBM47, NIPAL1, TSPAN8, NHSL3, SDC1, CHP2, SERPINB3, FXYD3, TMIGD1, AGR3, CDX2, KRT20, TRIM29, SH3RF2, MUC17,
SLC26A3, MGAT4B, GPA33, CLTB, FABP1, EPCAM, MAL2, AADACL2, EPS8L2, ALDOB, CD9, FABP6, IL22RA1, SI, GLTP, LAD1, GUCY2C, SACK1H, HKDC1, CDH1, SOWAHB, CAPN1, FZD6, JUP, PCDH1,
MOGAT2, SLC15A1, CPO, PLEKHA7, EPPK1, KPLCE, PLCB3, TMEM45B, ARHGEF5, TJP3, SERPINB13, CLDN3, TMPRSS4, ADGRF4, DSC2, LCE1E, LRRC19, TMEM238L, TSPAN1, MUC2, SERPINB5, EPS8L3, GNG12, SCEL, FERMT1,
ST14, LY6D, DHRS11, GJB4, RETSAT, MYO1A, PKP3, EPB41L4B, GRHL3, MUC13, GBA3, AKR7A3, DSC3, SLC44A4, GUCA2A, LIMA1, LCE6A, FABP2, CSTA, F11R, ARHGEF16, CCL15-CCL14, SACK1B, SLC39A5, CLDN4,
DSG1, DMBT1, TMC4, BAIAP2L1, MYO1D, SLC6A19, NDFIP2, ISX, NHERF4, VDR, CDHR5, PPP1R14D, B3GALT5, OLFM4, KIAA1671, ITGB4, PLCD3, CMTM4, GMDS, CDX1, HNF4G, NCCRP1, ESRRA, CXCL14, MUC3A,
ANXA8, BTNL3, SLC5A1, UGT1A10, HPGD, CYP4F12, ABHD17C, ADTRP, VIL1, CAST, LRRC66, PHGR1, ADAMDEC1, CEP170B, FUT3, SH3D19, ESRP2, TM4SF20, NECTIN1, FCGBP, FAM3D, GBP3, AOC1, GALNT3
